Organism: Mus musculus
Source: Rat Genome Database disease ontology annotations (part 4 of 4)
Evidence codes: EXP inferred from experiment; IAGP association of genotype and phenotype; IDA direct assay; IEP expression pattern; IGI genetic interaction; IMP mutant phenotype; ISO sequence orthology

Genes annotated directly: ISO from ClinVar, continued:
Slc17a8, Itsn1, Ptpn9, Rida, Or2l13, Slamf7, Adgre1, Tmprss9, Mpi, Ptchd4, Zkscan17, Socs4, Reep1, Dnase1l1, Tnip1, Hbs1l, Lgals9, Psph, Polr2i, Copa, Pah, Klhdc10, Iars1, Naa35, Clptm1,
Mrpl3, Oca2, Ep400, Lcmt1, Chst11, Cep43, Ttn, Mycbp2, Itprid2, Zfpm1, Il17re, Pdlim5, Arpc1b, Scrib, Il17rb, Vsig8, Lime1, Ipp, Dusp10, Arhgef12, Emilin2, Lypd5, Jpt2, Nol4, Igflr1,
Dcaf8, Cped1, Ddx31, Dgkh, Rapgef5, Stk31, Nek9, Cdk5rap3, Pla2g6, Lrrc71, Ablim3, Lrp8, Ush2a, Nrde2, Pkd1l2, Ebna1bp2, Dnajc19, Afdn, Dnajc15, Maml3, Casp7, Ttc23l, Slc25a33, Ddx42, Clk2,
Ndufs6, Tipin, Anapc5, Rbmx, Secisbp2l, Tra2a, Bdp1, Dnah17, Hspa4, Arl11, Gatb, Puf60, Riok1, Sh2b2, Sptbn1, Prpf40a, Bkgd, Tbx2, Mterf3, Gltpd2, Abca13, Pcnx4, Rpgrip1, Slc39a8, Sptbn2,
Tm2d2, Rgp1, Prkci, Rab4a, Rorc, Snrpa1, Grik3, Nfkbib, Atp6ap1, Cox7c, Cnot10, Rrp9, Pgs1, Arrb1, Noc2l, Camk1g, Imp4, Tubgcp3, Osbpl6, Rnf32, Snupn, Mettl13, Haus8, Clns1a, Yae1d1,
Noxa1, Magohb, C4a, Usp9y, Eif4g1, Rbbp5, Haus5, Flad1, Tnfrsf14, Rasd1, Map4k3, Tmt1a, Oasl1, Ccdc32, Cdc5l, Unk, Dyrk1a, Atic, Abcg4, Trpm4, Cep41, Fam234a, Sugp1, Pcdh11x, Cluh,
Tm4sf4, Vta1, Nprl3, Drap1, Epn1, Brat1, Abhd16a, Gpat2, Htra4, Unc45b, Mroh8, Slc25a46, Fbln2, Tmem192, Vps13d, Crabp2, Mdfic, Sectm1a, Ldlrad4, Khdrbs3, Zfp438, Rims2, Tnfaip1, Xtbd1, Prkd2,
Zc3h15, Gatad2a, Gpd1, Tulp4, Fmr1, Myo5c, Tatdn3, Drc5, Dap3, Skp1, Tex9, Fbxl13, Hvcn1, Dcbld2, Tsen2, Lims1, Rnf19b, Wdr5, Cenph, Slc9a8, 2610008E11Rik, Mrpl13, Dusp5, Zmym6, Mylk4,
Vash2, Elf1, 2700049A03Rik, Il1r2, Glb1, Rft1, Golga2, Caprin2, Pitpnm1, Nek6, Drosha, Aff1, Ppp1r16a, Aqp8, Kif3b, Spta1, Psd3, Dgat1, Col5a3, Cercam, Mettl21a, Parp2, Adam23, Hpx, Clasp1,
Brd9, Mrpl21, Sp1, Hps3, Hapln3, Hpn, Hps5, Mxi1, Rbm5, Mastl, Nisch, Xirp2, Miga2, Parp8, Abcf3, Grk2, Spata18, Elovl5, Cyp21a1, Trmu, Eya3, Tmem62, Ssh1, Atp8b2, Slc22a23,
Atp6v1h, Dhdds, Lyset, Ankrd17, Itga11, 1700030J22Rik, Celsr1, Magi3, Stra8, Mettl6, Gsdmd, Chmp2b, Prkg1, Egfl7, St13, Usf3, Nfkbie, Pla1a, Orm1, Ttc27, Tmem50b, Cct6a, Zfyve28, Ahsg, Gdap1,
Erbin, Dhrs11, Usp33, Map3k4, Ripor1, Tcea3, Gpbp1l1, Tmem94, Emilin1, Derl1, Cc2d1a, Dpy19l1, Sytl4, Akr1b7, Tbl3, Tead2, Ptprs, Clk1, Mroh1, Sh2d4a, Rapgef3, Kctd5, Mrpl37, Prrc1, Hap1,
Tor3a, Tut4, Asb8, Foxj3, Scamp1, Zkscan6, Mov10, Ppargc1b, Dennd1b, Sdc3, Lsm14a, Podn, Micall2, Spag4, Fam120c, Maf1, Foxred2, Pxmp2, Abcb6, Phax, Agmo, Ghdc, Serpina9, Sanbr, Clk4,
Pgm1, Cep104, Ca14, Stpg2, Mfsd1, Plxnd1, Pi4ka, Kcnip3, Cuedc1, Tasp1, Mcl1, Pdrg1, Mcm5, Tie1, Apeh, Sgsm1, Supt5, Csf2ra, Tmc2, Amfr, Cog6, Fbxl17, Ptprm, Mcam, Pak2,
Fnbp4, Glyctk, Adamtsl2, Ptprh, Bin3, Esam, Dhrsx, Naca, Cplane2, Rtn4, Jtb, Vwce, Pde6a, Epb41l4b, Zfat, Pmm1, Clec4d, Stpg1, Ocln, Dido1, Vps54, Rnpepl1, Hspa4l, Lsm6, Scmh1,
Kansl1, Limch1, Tbc1d23, Mrpl20, Vasp, Zfp37, Jak3, Spatc1l, Thsd7a, Amy2a5, Trmt9b, Cxxc1, Cntn6, Ctdspl, Scfd1, Idua, Cdc37l1, Mtg2, Ccdc136, Raver1, Ptprj, Lrrc3b, Ppp3r1, Atad2, Ptbp2,
Adgrg6, Pikfyve, Ctxn2, Ppp4r3a, Ttc23, Cers6, Itpk1, Dcaf12, 2210016L21Rik, Faah, Eif2ak2, Ahctf1, Lmcd1, Tg, Necab2, Adam32, Crem, Cdc42bpb, Maea, Ash1l, Cntn3, Rev3l, Smc2, Adam19, Pim3,
Ccdc152, Rad54b, Kctd1, Dhx37, Wasl, Btf3l4, Prmt2, Gatad2b, AW554918, Hnrnpdl, Ankrd12, Rps9, Colec12, Slc44a3, Mettl26, Usp47, Atmin, Aldh1l2, Rap1gap, Rps6ka1, Mrpl4, Rnaset2a, Ap1g2, Wdr77, Magoh,
Myl12a, Dtx4, Baz1a, Pcp4l1, Rack1, Gaa, Rps20, Agfg1, Myb, Dvl1, Xrcc5, Mmut, Nudt16, Lrwd1, Stambpl1, Hus1, Ankzf1, Akap9, Fbn2, Sec61a1, Mcc, Nol9, Cpne1, Polr3e, Ssbp2,
Macroh2a2, Cpz, C8b, Iws1, Katnb1, Strbp, S100a14, Carf, Ipo9, Srm, Mettl4, Ndufa10, Ndufb5, Tbc1d1, H2-M2, Hdhd2, Ccdc191, Efcab3, Tent4a, Sgca, Gnat1, Mvp, Prg4, Ms4a6c, Eri1,
Pou2f1, Ido2, Rnasel, Adck5, Phactr4, Fbxo41, Clock, Sulf1, Kat7, Cnih4, Vps28, Tmem87b, Slc38a2, Unc5c, Mlec, Smg1, Apc2, Ccnh, Zwilch, Syne3, Mrps9, Adgrf5, Ndufs1, Ncoa6, Rdh16,
Thada, Pigs, Shroom1, Osbp, Tpcn2, Nuggc, F5, Stard13, Ints8, Arhgap20, Rhbdf1, Susd4, Noazfp, Cul7, Cdc123, Plekhs1, Ubn1, Parp4, Anxa5, Glmn, Satb1, Cpt1a, Wdr75, Fktn, Rab14,
Atp9a, Relch, Camk1d, Ppl, Ap2b1, Pkhd1l1, Camsap2, Wdr33, Tma16, Pip4k2b, Loxl4, Zfp598, Lgals3bp, Nsfl1c, Cct5, Selenof, Uhrf2, Cpsf3, Enkd1, Alpk1, Lhx9, Psmd9, Spns1, Gstm4, Tdrkh,
Rhpn1, Zfp518a, Gtf2h3, Rhd, Gga2, Pnisr, Slc29a4, Abi1, Eeig1, Glb1l, Ankrd13d, Itih1, Ccdc137, Spock3, Esrrg, Nadsyn1, Mecom, Psmb3, 3110009E18Rik, Fryl, Dnah7b, Ube2d4, Cables1, Ncf1, Med28,
Foxp4, Bora, Ccdc28a, Slc37a3, Zbtb4, Ctnnal1, Zfp217, St8sia6, Rpl7, Itga9, Dcp2, Lpcat1, Syt12, Vsig10, Rasgrf2, Lct, Commd7, Tmem232, Tnfrsf21, Adam2, Nid1, Aqp7, Ank, Enpp2, Grb14,
Bcap29, Flot1, Lrp1, Zc3h3, Optn, Ifi30, Slc26a8, Rbm28, Smoc1, Brd4, Agrn, Atn1, Ubxn2b, Arhgef10l, Dhx57, Mtcl2, L3hypdh, Gipc1, Scyl1, R3hcc1l, Ppp3cb, Fbln5, Naa16, Slc25a32, Nsd1,
Dctn1, Marf1, Tmem63b, Stxbp3, Suco, Gm12695, Ttyh2, Dennd4b, Pank3, Nbas, Pmp2, Abcg1, Vwa5a, Gria3, Ik, Ddx46, Pdcd11, Pitpnc1, Eif5a, Dsp, Mrto4, Pmvk, Fcrl2, Ftcd, Pygb,
Il11ra1, Exoc2, Elovl7, Zc2hc1a, Guk1, Zp3r, 6430548M08Rik, Hpse2, Sdha, Cyp7a1, Nt5c, Cyb5r1, Hsd17b13, Prmt7, Smarca2, Fabp12, Tpd52l1, Virma, Adam10, Bend3, Mrtfa, Mpnd, Hivep1, Gtf2b, Kpna4,
Rars1, Serpina10, Arb2a, Mgat5, Abhd2, Mtrex, Tacc2, Palmd, BC028528, Aida, Dbnl, Mideas, Pigx, Ktn1, Ubap2l, Deup1, Clvs1, Lat2, Tspan33, Fbxl6, Hectd3, Apod, Fcrl6, Ubqln4, Rsrc2,
Ascc3, Washc3, Wdfy4, Acot12, Sh3yl1, Wdr12, Crbn, Stap1, Tbl2, Coq7, Dpy30, Arap3, Mgam, Speg, Tcp1, Ilkap, Usp45, Snx11, Trmt5, Bysl, Dap, Zfp410, Notch2, Akap8, Shisa5,
Pdcd6ip, Stradb, Ano9, Scaf4, Mcoln2, Ndufa1, Ccdc66, Rnf125, Galntl6, Trmt44, Flnc, Slc39a5, Tdg, Exosc5, Acp6, Mepce, Polr2b, Cfdp1, Kat6a, Cars2, C7, Itfg1, Mrps27, Vpreb3, Scml1,
Fgd3, Gpsm2, Psmd6, Dtx2, Gripap1, Sipa1l2, Nop56, Mfn1, Fcgrt, H2az2, Ercc4, Lnpep, Immp1l, Trak2, Ccr2, Tmem184b, Uqcrb, Nphp4, Ulk2, Mgst3, Rpe, Slc44a5, Dnaaf10, Tekt2, Bdh1,
Trpm7, Doc2b, Ppfibp2, Slc4a4, Ehbp1l1, Gbp7, Ap2a2, Atxn2l, Slc9b2, Ndufs2, Mctp2, Nup188, Zyg11b, Ybx1, Sfpq, 1500009L16Rik, Depdc7, Cyp4b1, Fmn1, Orc5, Ralb, Wnk4, Aldh5a1, Apba2, Mapk9,
Slc43a1, Isoc2a, Syf2, Dcaf13, Sema6c, Spry3, Mlf2, Mix23, Edf1, Ppp1r13b, Dazap1, Itgb4, Ppif, Bcl2l13, Zc3h12b, Rab21, Hemk1, Pds5a, Slc29a3, Cyc1, Slc47a1, Rergl, Ctu2, Smg7, Shisa4,
Acsm2, Mamdc4, Alg5, Tasor2, Znrd2, Rps6kc1, Smim24, Prkcd, Fbxo7, Nek3, Morn1, Rimkla, Herc6, Trpa1, Taok2, Pkn1, Dars1, Tmem19, 1110038F14Rik, Lax1, Acadl, Cldn15, Cpsf1, Med4, Rbbp9,
Tbcd, 5730455P16Rik, Qki, Tbc1d22a, Mreg, Lcorl, Kif27, Zfr, Pwwp3a, Nln, Ube4b, Dchs1, Tspan9, Ddx60, Acp1, Slu7, Qrich2, Gca, Dennd1a, Usp24, Zfp326, Arhgef19, Ifnar1, A1bg, Pde4dip,
Satb2, 2610528J11Rik, Abca9, Gps1, Kit, Pde3a, Cd33, Pdcl, Batf3, Adgrb1, Gphr, Sema6a, Nup88, Abtb1, Cbfa2t2, Ppp2r3d, Khsrp, Meioc, Meltf, Atl1, Impa1, Tmc4, Akap12, Malsu1, Stox2,
Pear1, Wbp11, Jmy, 2810039B14Rik, Cdh8, Nfx1, Ammecr1l, Sec23a, Aldh8a1, Stx17, Polr3b, Zfp84, Creb3l1, Vps39, Eif4g2, Cdh5, Mrrf, Obscn, Psmb4, Eif2a, Cdk11b, Syvn1, Dnajb11, Cpq, Pde4a,
Zfp267, Lmntd1, Tank, Zzef1, Nudcd1, Brap, Lzts3, Ppih, Enpep, Atp13a4, Igsf21, Ppp1r1c, Psg29, Eif3e, Lrrcc1, Ran, Capn13, Maml1, Dixdc1, Xxylt1, Wif1, Slc18b1, Pik3c2a, Pdxdc1, Plk3,
Adh5, Scyl3, Tbc1d2, Adcy2, Adgrd1, Supt6, Ruvbl1, Slc27a4, Man2a1, Slc25a15, Catspere2, Wdr43, Kcnh5, Cds2, Aatk, Trim38, Josd2, Slc4a7, Prkar1b, Pgap6, Cc2d1b, Rab11fip1, Airim, Csde1, Txndc12,
Ppig, Ankar, Cpeb1, Sdhc, Neil1, Pclo, Bmal1, Prim2, Nup43, Tvp23b, Slc35b3, Ift88, Lrfn2, Clcn5, Prpf38a, Pcnt, Slc22a3, Slf1, Dnaja2, Trim35, Samd12, Nrg2, Parg, Trmt11, Epb41l4a,
Nars2, Gosr1, Patj, Usp13, Nlrx1, Astn1, Hsp90b1, Hdac9, Mrpl14, Dph7, Agpat1, 1600014C10Rik, Sack1a, Pdcl3, Eif3m, Wdr41, Nmd3, Msh6, Itgb8, Poln, Serpine2, Plekhm2, Gan, Celf1, Acsl3,
Muc1, Ndufv2, Slco1a5, Acsl1, Adarb2, Irf1, Hgh1, A130010J15Rik, Hipk3, Tapbp, Pcmtd1, Serpinb6a, Qng1, Zer1, Larp1b, Lrp12, Faap20, Tsr1, 1700030K09Rik, Nedd4l, Serinc1, Fkbpl, Gstm5, Upf3a, 1700003E16Rik,
Eif3k, Xrn2, Nomo1, Terf1, Cibar1, Slc35f5, Taf3, Uso1, Atg9a, Cactin, Oser1, Angptl4, Cisd1, Traf3, Polq, Gtpbp10, Zfand2b, Spen, Rab2a, Rab3c, Rnf115, Map3k2, Acsl5, Oxr1, Cracd,
Fabp6, Eif3a, Gen1, Nedd4, Phldb3, Hdac7, Ap2m1, Nell2, Psme2, Atp6v0e, Ddx27, Stk3, Dach2, Tpr, Sema4a, Ubl7, Ecpas, Serinc2, Haus6, Mrps12, Parp10, Dcaf6, Il27ra, Gpr162, Pak1,
Aldob, Ash2l, Pi16, Tyr, Ccdc14, Tmem258, Capn9, Spon1, Taf6, Ccnb3, Acap2, Nup153, Fam114a1, Sdk1, Mrpl45, Reg4, Usp20, Ppard, Bach2, Agbl2, Armc9, Nbr1, Osbpl9, Pbx4, Nectin2,
Rrp12, Ppie, Asb13, Sort1, Sec14l2, Cnep1r1, Mrps10, Cdc27, B4galnt2, Frem2, Ano2, Cyb5r3, Fkbp5, Snrpf, Naa25, Kif22, 2310022B05Rik, Nol10, Cept1, Dnajc10, Dhx9, Ppm1d, Slc5a10, Abr, Dock5,
Det1, Zfp407, Cnot12, Tent2, Arhgap9, Itch, Cntrob, Avl9, Ddx49, Acat2, Tbc1d8, Dnaaf19, Snapc4, Slc7a6, Hipk2, Dnah6, Hdlbp, Dusp2, Smox, Cdkn2aip, Map2, Recql5, Esyt2, Tyro3, Fcgbp,
Rgs7, Cd109, Nos1, Mrpl18, Haghl, Rexo5, Med8, Bltp2, Phactr2, Cyb561a3, Kng1, Gtf2f2, Pfkl, Sars1, Cep120, Pcolce2, Ankrd54, Drc8, Arf1, Commd8, Rad18, Bcas1, Setd2, Ccser1, Slc6a13,
Madcam1, Atad3a, Wdr49, Nfe2l3, Abtb3, Sirpa, Kdm2a, Anks6, Rpl12, Fam110b, Stau1, Tmem40, Megf8, Rpa3, Pacrg, Tmem54, Dera, Pdia5, Preb, Plxna2, Dnajb6, Cst9, Ivns1abp, Kif21b, Msi2,
Cops7b, Rnf2, Dop1b, Chrd, Zfp582, Ncstn, Sbno1, Slc17a9, Eif4g3, Zfp688, Clasp2, Pip5k1c, Capg, Tbk1, Cmpk1, Pfkp, Kprp, Def6, Srrm2, Rpl8, Mon2, Fcrla, Slc25a23, Ttc1, Adcy10,
Osbpl5, Tln2, Nsun3, Fhit, Ogt, Tomm22, Lrrc45, BC004004, Tns3, Pip4k2a, Nup37, Astn2, Synpo2l, Asap3, Ttc14, Acox3, Acap3, Mdc1, Slc60a1, Fgb, Hycc1, Samd7, Mtch2, Fbxo43, R3hdm1,
Bpifb2, Nsun2, Ikbkb, Gpatch11, Lmna, Pa2g4, Scn3a, Sin3b, Bmp3, Lars1, Lrch3, Lrrc40, Dennd11, Ranbp6, Rufy2, Gtf2ird2, Psd4, Supt16, Kctd3, Katnal2, Scn7a, Ubxn11, Mef2d, Cd55, Wdr26,
Clpb, Znhit6, Itih2, Cdc7, Cul1, Rtn4ip1, Rnf25, Mvb12b, Eif3d, Chdh, Creg1, Arhgap25, Fhip2b, Wdcp, Rbm45, Emb, Atp6v0b, Hltf, Cyp2a5, Slc17a1, Fgf1, Lpp, Nab1, Bin2, Kin,
Prmt1, Tfg, Cdv3, Cyp7b1, Pccb, Mlx, Catsper4, Pepd, Mrps31, Psmc5, Slc12a7, Nploc4, Acbd6, Ints7, Psmb2, Asah1, Shc3, Ro60, Kif12, Npm1, Ptpn4, Emc4, Itm2b, C4b, Mageb2,
Mgat4b, Top2b, Mmel1, Rhbdd3, Gm6185, Hsd17b12, Gabrr3, Ppfibp1, Heatr5b, Prpf3, Prcc, Svep1, Slc28a3, Uggt2, Rnf130, Elp3, Psen2, Cox20, Lsg1, Cd48, Zbtb41, Gnl3, Trdmt1, Wdr90, Brme1,
Slc6a12, Stt3a, Piezo1, Mapda, Mnd1, Vps8, Nbeal1, Dclre1a, Tmem245, Pxk, Abcc4, Pdk3, Tor1b, Ttc39c, Zfp638, Phyhd1, Pkd1l3, Rsbn1l, Kalrn, Ift57, Idi1, Nos1ap, Ank2, Slc38a6, Ccdc90b,
P2rx4, Pgm3, Arhgef18, Eif3b, Ctnnbl1, Rtca, Tmem176a, Timp2, Entpd6, Fbxo33, Relt, Rprd2, Tmem71, Itpr2, Synrg, Srp9, Cdc42bpa, Snx7, Fastk, Pcsk5, Pnn, Rnf17, Senp6, Dgkz, Setd4,
Slc2a3, Spink14, Gak, Fam91a1, Pick1, Pms2, Msh2, Crebrf, Dusp19, Psmb9, Snx13, Ferry3, Dmap1, Pphln1, Ate1, Meak7, Gpat3, Papss2, Tnrc6b, Zdhhc6, Fam135a, Hsf1, Vil1, Slc30a9, Ints9,
Otud4, Zfp341, Pgam1, Rufy3, Cdk5rap2, Atg13, Oas3, Galnt15, Elf5, Epb41l3, Rapsn, Rnf7, Trpc4ap, Set, D8Ertd738e, Tacr3, Elfn1, Impg1, Pja2, Htr7, Tbck, Scaper, Acss2, Trappc3, Vps18,
Brd3, Gars1, Ptdss1, Utp20, Pwp2, Tk2, Ola1, Hyou1, Tmem222, Atrx, Tmem14c, Nelfb, C9orf72, 4833439L19Rik, Pop1, Gabbr1, Anxa9, Nsun4, Trappc10, Eif5b, Ndufaf7, Mrpl55, Cdh26, Vps50, Lyrm1,
Baz2b, Zfp629, Gm21411, Efcab5, Ccdc148, Ksr1, Fam162a, Camk2b, Acvr1b, Htt, Taf2, Rnf8, Ufc1, Amd1, Brip1, BC005624, Zfyve16, Mettl25, Slit3, Alg6, Uts2b, Gpc6, Naprt, Amotl1, Serpinb1a,
Riok2, Taf5l, Paox, Opa1, Qrsl1, Sptlc3, Agps, Itgb3bp, Fkbp11, Scml4, Plcz1, Abcf1, Ccdc81, Cyp4f14, Timm10b, Ssx2ip, Mkln1, Trappc13, Sync, Galnt2, Ranbp17, Niban2, Chd7, Col27a1, Mast3,
Rab7, Cep57l1, Hhla1, Psmg1, Rbm15, Mdh2, Trim61, Slc12a2, Slc5a9, Arhgap32, Tmem242, Smim20, Itgb6, Dnaaf5, Fbxo3, Apbb3, C2cd4a, Kmt5b, Faf2, Acy3, Anpep, Styxl1, Gstz1, Map3k19, Ehd4,
Tbc1d14, Syne2, Eeig2, Sec14l1, Rps16, Ddb1, Ctnnd2, Rce1, Hook1, Snx1, Igsf10, Pbx2, Rabggtb, Rnf13, Exoc3, 4833420G17Rik, Prdm2, Tas1r3, Lmntd2, Myo7b, Polr2g, Uchl3, Tcp11, Rbpj, Zmiz2,
Tent5c, Ide, Cct7, Pdpr, Slc15a2, Paxbp1, Myo1b, Rnf38, Chic2, Ube2q2, Slc39a13, Abhd3, Zmat2, Pdzd7, Arhgef6, Esrp1, Efl1, Trmt1, Apex2, Eif4e3, Ext1, Cav2, Adgrb2, Gramd1a, Cwc27,
H2-Q1, Tm9sf2, Ak8, Terb1, Top1mt, Stag1, Reep4, Man2c1, Eif1b, Cyp2a4, Rhbdl3, Slc2a8, Skic3, Efcab7, Arfgap1, Med16, Dnajc21, Eif1, Pold2, Tmem116, Slamf8, Aldh1a1, Meig1, Arl14ep, Klk5,
Gnptab, Fam162b, Trub2, Cradd, Ccdc9b, Dgkb, Taf1c, Pde4d, Ube3c, 2310033P09Rik, Apoh, Aplf, Tap2, Zfp64, Arih2, Crb1, Adck2, Cyp4v3, Epc1, Rbbp6, Mapk6, Hdac10, Gpam, Trio, Ddx59,
Trrap, Vps53, Zkscan4, Ints11, Tbc1d15, Slco2b1, Brd7, Tecpr2, Prrc2b, Cers5, Hectd4, Exosc10, Tyw3, G3bp1, Spty2d1, Fnta, Adamts19, Aldh4a1, Rrp1b, Tspan17, Ddx43, Slc35f3, Eri3, Rmnd5a, Naxe,
Apaf1, Prpf4b, Fzr1, Ccnl1, Usp34, Mocos, Mapkapk5, Xpa, Wdr19, Gm32168, Podxl2, Elmo1, Smap1, Smim7, Cep170, Nfkbiz, Kctd9, Dync1li2, Pvalb, Adap1, Ssb, Septin6, Srprb, Slc16a14, Mccc1,
Aspscr1, Chchd5, Tspan15, En2, Fn3krp, Adgrv1, Rplp2, Slc9a7, Frs3, Plekha8, Cass4, Adamts20, Ddx11, Slc48a1, Prag1, Abhd18, Sytl3, Uevld, Atr, Zyx, Slco4c1, Scube1, Adam8, Mpzl1, Epsti1,
Ddx10, Hc, Cant1, Lrrfip2, Zfp512, Adamts18, Spast, Sec61g, Ttc38, Pus7, Dhrs9, Polr2j, Ccdc30, 9430015G10Rik, Mrpl24, Galp, Rer1, Wdr48, Als2, Sec24b, Thoc3, Hrg, Pls3, Plac9, Adam9,
Med12, Dpp3, Ttll1, Mtfr1, Tgm4, Gdap2, Ice2, Pls1, She, Dbi, Insig1, Slc1a6, Catsperq, Zfp317, Kcnk9, Stam, Fmo3, Birc6, Rnpep, Ube2d1, Tom1, Tgfbr3, Rnf20, Map3k12, Rabepk,
Cthrc1, Nr1d2, Ccz1, Tmem131, Smyd2, Orc2, Fbxw10, Spata20, Cask, Kdm5d, Tnfrsf19, Gpx7, Yeats4, Tbxas1, Rabgap1l, Rhbdl1, Map2k3, Kntc1, Inppl1, Uhmk1, Timeless, Emsy, Septin7, Stap2, Osmr,
Pltp, Zfp397, Garem1, Serp1, Sirpb1a, Itgax, Zcchc10, Myo18b, 1110059G10Rik, Cables2, Hhatl, Ints3, Pcsk9, Nrn1, Trim55, Eif2b3, Stk10, Rev1, Snx19, Aggf1, Pnpla1, Spp2, Orc4, Sp100, Capn12,
Bnip1, Mtf2, Ube2b, Ms4a7, Ccdc73, Sumo2, Pak1ip1, Cnbp, Dcdc2b, Rnf185, Elp1, Ltn1, Mia3, Pnpla7, Zfp142, Mgst2, Stab1, Lyn, Tsga10, Anapc2, Csrnp3, Rmdn1, Hsph1, Hmgxb3, Abcc5,
Bcar1, Bcl6b, Szt2, Ric1, Adam17, Ccs, Rhbg, Med10, Akap7, Map4k5, Tacc1, Cldnd2, Ift54, Ube3b, Armc2, Tspan18, Arpc2, Stau2, Epb41l2, Cdyl, Tmtc1, Ccdc125, Ensa, Serinc5, Helz,
Qtrt2, Thap4, Madd, Fam193b, Uri1, Rnf180, Atxn7l2, Igfbp5, Patl1, Eml4, Il27, Spryd3, Kpna3, Rab13, Ube2w, Fam120b, Ssrp1, Eif2d, Pus10, Mesp2, Eml6, Arhgap42, Gstm2, Rp9, Tbc1d9,
Ccdc28b, Lap3, Arhgap17, Col14a1, Rif1, Atf7ip, Mettl24, Bod1l, Nars1, Stx7, Syt2, Myef2, Utrn, Eda, Eif1ax, Cd74, Taf1d, Dbn1, Nup35, Vps4b, Sf3a1, Sgta, Camsap1, Nhsl3, Nanp,
Zswim5, Rai1, Nt5dc2, Mboat2, Cdhr5, Slc17a2, Mapk8ip3, Ciita, Nrdc, Rab18, Rnft2, Arl14epl, Sgo2a, Rbl2, Rfx5, Kifap3, St3gal1, Spns2, Gfm1, Adamts12, Npc1l1, Uqcc6, Fsd1l, Krt14, Smpdl3b,
Mcoln1, Akr1c20, Rwdd3, Ikzf2, Sugt1, Pik3c2g, Sap130, Efhb, Lrrc66, Kif13b, Mbnl1, Tnpo3, Nup210, Dock1, Zc3h4, Heph, Ywhaq, Ppid, U2surp, Mcmdc2, Atp8b1, Wwp1, Pbdc1, Slk, Lsm5,
Rab1a, Zfp82, Acaa2, Kat8, Zfp706, 3425401B19Rik, Hsp90ab1, Adcy4, Btf3, Heatr1, Yes1, Tjp3, Mtg1, Nsd2, Dpp4, Mindy1, Kcnt2, Cacybp, Tmed6, Ccdc163, Rnf123, Pglyrp1, Fsaf1, Lyar, Lrfn3,
Cul4b, Myo10, Arhgap24, Abcc10, Safb2, Parn, Nop53, Sptan1, Stk36, Lsm4, Ptpra, Ogg1, Acadm, Lactb2, Trub1, Ppp6r2, Mast2, Phf19, Copb1, Cntrl, Rac3, Gtf2f1, Lrrfip1, Stard3nl, Itsn2,
Ctsa, Tcf25, Ccdc149, Tspan31, Kyat3, Dtna, Hscb, Nop58, Vps51, Mib2, Coq8b, Ap4e1, Dennd3, Eef1a1, Ube2d2a, Kctd20, Msh4, Tarbp1, Sel1l, Bag6, Odad2, Cyfip1, Mybpc2, Asap1, Myom3,
Deptor, Slc33a2, Gramd4, Thap3, Dipk1c, Tanc2, Golga4, Akr7a5, Gemin5, Tmem50a, Trim71, Ttc39a, Slc39a11, Limk1, Slc30a10, Camk2g, 4930447C04Rik, Wdsub1, Slc11a2, Tbce, Ptprt, Trappc6b, Trf, Mtif2, Ccnd3,
Snap91, Gorasp1, Muc4, Abhd12b, Mnmip1, Cyrib, Zfp773, Dapk1, Rnf214, Brox, Cfh, Glce, Abca8b, Atg3, Capsl, Strip1, Cntn5, Cgnl1, Smarce1, Eif3i, Dmd, Rrbp1, Pros1, N4bp1, Tars1,
Pds5b, Ddrgk1, Ddx41, Pak4, Cfap74, Akap8l, Dagla, Pum2, Tbc1d4, Ccdc34, Afm, Uchl5, Sharpin, Col6a3, Dlat, Lactb, Dync1h1, Dhrs7, Rars2, Fance, Zfp12, Fam184a, Ndor1, H2bc14, Ankrd11,
Fbxl20, Kat14, Ubr2, Nfasc, Kbtbd4, Trak1, Herc4, Prpf40b, Rassf4, Cadps, Nsmce2, Lama2, Aatf, Tsr3, Cd3e, Gnai2, Klb, Nlk, Nsl1, Lypla2, Lrmda, Col6a6, Cyp2d22, Axdnd1, Cep350,
Galc, Rbm34, Fer, Tmem91, Abhd11, Ergic1, Npepps, Cul2, Sirt3, Mthfd1l, Tmx3, Trim41, Fam76b, Ptpn11, Ndrg2, Mfng, Filip1, Pcm1, Agap1, Ubxn8, Crtc2, Fastkd1, Pax5, Fam161b, Abcb11,
Pde3b, Tctn3, Fam13c, Caprin1, Slc23a1, Itgav, Fbxo31, Cfl2, Dync2h1, Tbc1d31, Aldh16a1, Myocd, Ccdc78, Ptdss2, Nup85, Lrrc69, Bpnt1, Ibtk, Rc3h1, Fam117a, Ccser2, Ninl, Pgap2, Nhp2, Tspan4,
Pard3, Specc1, Washc2, St7l, Rgs22, Cmtm4, Abcg2, Fads2, Ltbp1, Cpne3, Zfhx4, Eno3, Rpf1, Cpe, Slc27a3, Arpc1a, Cyp4f16, Ralyl, Jam2, Rps27a, Poll, Adss2, Dipk2a, Gria4, Mettl2,
Grk4, Atp5f1a, Rel, Lrsam1, Ralgapa1, Bicd1, Ddx5, Tkfc, Pes1, Msto1, Lingo2, Usp16, Pkd1, Shq1, Gmpr2, Pacrgl, Pabpc1, Tmem183a, Cct3, Bace1, Tcaim, Pou2f2, Mettl17, Babam1, Nup133,
Vps72, Ppp2r1a, Ipo13, Slc71a2, Sgpp1, Fhad1, Supt3, Golga3, Ca11, Sltm, Maip1, Cracr2a, Tefm, Polr3c, Eif4enif1, Mst1, Tcf4, Spag1, Agtrap, Ccdc57, Nup214, Cyren, Igfbp3, Scrn3, Cdc42,
Parp14, D2hgdh, Ankrd13a, Clpx, Pde7a, Kidins220, Tdrd6, Gpcpd1, Hmgcll1, Coa8, Sfi1, Fto, Tmco1, Pradc1, Chst10, Ttll4, Crcp, Laptm4b, Fhip2a, Tecpr1, Srp68, Slc36a4, Gna14, Mtarc2, Usp8,
Lyplal1, Mpg, Wdr4, Cd177, Zfp780b, Fech, Kdm6b, Zfp608, Aunip, Bsn, Arhgap30, Dcaf4, Rngtt, Tgfbi, Ercc3, Asah2, Sh3bp5l, Scpep1, Deaf1, Drg1, Sh3d19, Ccdc93, Ppp1r12a, Slc12a4, Acsm5,
Pigr, Anapc1, Bcr, Zfp213, Kansl2, Nup98, Klhl2, Scfd2, Taf15, Bcat2, Pfkfb1, Rxylt1, Ifi204, Klhdc1, Wdr70, Nucks1, Syk, Fyb2, Rasgrf1, Txk, Usp48, Ice1, Slc24a4, Apom, Thrap3,
Cnn3, Eef2kmt, Cd99l2, Ilf2, Atp11b, Ccdc146, Dnm3, Rps14, Fcho2, Ccdc88b, Pcolce, Nt5c3b, Eif3j1, Rps6kb1, Orc6, Gsap, Mep1b, Bahcc1, Mgrn1, Pfdn1, Gopc, E2f5, Ptrhd1, Fam227b, Ly96,
Lats1, L3mbtl4, Ssr4, Nadk, Nlrp3, Gpt, Taok3, Pom121, Mtx2, Naa30, Nol8, Sorbs3, Lmbr1, Rtn3, Dyrk3, Mrps33, Ugp2, Hspa12b, Mff, Scamp3, Tenm1, Dcun1d1, Vcf1, D3Ertd751e, St8sia4,
Rpl4, Lmod1, Fbxo9, Baz2a, Wdr18, F3, Tnip2, Naa15, Ccdc88a, Grb10, Syncrip, Lsmem2, Arsk, Ccdc18, Catsper3, Klf10, Sncaip, Atraid, Sntb1, Eif3c, Tfcp2, Slc16a10, Zscan20, Tle2, Dnhd1,
Casp4, Ipo4, Hip1r, Leo1, Anks1b, Card19, Mlxip, Myo19, Chfr, Fam168a, Tfeb, Hnrnpll, Mmadhc, Csmd3, Plpp1, Tpte, Tbc1d2b, Stim2, Nsun5, Atp6v0e2, Crybg2, Dnah8, Uvrag, Lnx2, Cep72,
Zfp184, Tm2d1, Slc38a5, Arnt, Flcn, Rbm25, Rnf10, Amigo2, Pcnx1, Lgals8, Adamts15, Baiap2l2, Tctn2, Mipep, Tuft1, Ccdc17, Nav2, Entpd2, Nol6, Reps1, Herc2, Snap47, Slc29a2, Fndc3a, Cntnap3,
Tns1, Thyn1, Cul5, Cd4, Zfp202, Snx22, Katnal1, Mks1, Ddi2, Donson, Ppp6r3, Ppp6c, Nr2c1, Tekt5, Ugdh, Lmbrd1, Farp1, Ppp1r12b, Rpl6, Dhx36, Gcsh, Dusp22, Zfp148, Trim26, 2900092C05Rik,
Pomp, Erap1, Nwd1, Jag2, Myo5b, Tle4, Prdm9, Ccdc59, Sorcs2, Gpsm1, Oard1, Cox7a2, Agxt2, Tulp3, Pcdh15, Rps8, Fmo4, Actr3b, Mapkapk2, Ca5a, Ppp2r5d, Col12a1, Kdm4c, Odf2l, Ric3,
Iqsec1, Bbs7, Wbp4, Nipsnap1, Tasor, Tmem161a, Tbc1d16, Alpl, Ehbp1, Hexd, Asap2, Stx2, Fyttd1, Ddx54, Map3k13, Ms4a13, Nle1, Engase, Arhgef33, Ogfod3, Eea1, Nexn, Memo1, Crls1, Id2,
Lrrc41, Nmnat2, Sirt4, Rhpn2, Lmtk3, Cpeb4, Hspg2, Gapvd1, Sell, Rps6ka4, Zmynd8, Ptpn21, Zfp707, Bbs9, Zfp712, Nhlrc2, H2-Eb1, Bap1, Eml3, Setdb1, Pals2, Mknk1, Tas1r1, Aars1, Pcca,
Emid1, Fdxr, Osbpl1a, Med13, Acad9, Il18rap, Pcnx2, Ripk2, Frk, Ociad2, Cecr2, Mospd2, Nphs2, Atf6b, Atg16l2, Zfp180, Plcxd1, Sidt1, Psmd4, Rasa3, Mark3, Arhgdia, Dennd1c, Slc25a16, Alas1,
Mrpl49, Mocs2, Atp6v1c1, Fam124a, Daam1, Srsf11, Kif6, Snx21, Trpv1, Polrmt, Serbp1, Tnfrsf25, Nup160, Gpr107, Ryk, Kynu, Lrrc8b, Prr14l, Supv3l1, Klhdc8a, Col25a1, Tigit, Fam72a, Slc26a7, Enox1,
Dcaf1, Arhgap39, Noc4l, Gnb5, Rassf1, Kifc2, Rad9b, Pde8a, Rcan3, Gcnt1, Maob, Cnnm4, Elac2, Hnf4g, Ints4, Tnk2, Vps37a, Rnf14, Prss23, Fat4, Mib1, Pld5, Nob1, Numa1, Traf1,
Tada2a, Ldhd, Sf3b3, Clec4f, Spryd7, Sfxn5, Frg1, Itpr3, Trmt13, Pxdc1, Gzma, Cytip, Xrn1, Atp9b, Plaat3, Stambp, Krtcap3, Mroh2b, Abcb10, Pdgfra, Rps23, Alpk2, Il13ra1, Nek11, Hsd17b7,
Prkar1a, Unc5a, Rpap3, Heatr3, Zfp746, Pla2g4a, Ahi1, Atp5f1c, Msantd2, Fgd6, Mrpl19, Smg5, Klhl29, Hnrnpul1, Cyp2f2, Mtss1, Sergef, Tlcd3a, Ptprd, Stag2, Nipbl, Camkk2, Cdyl2, Slain2, Aox1,
Acox2, Pbrm1, Hdac1, Ephb4, Recql4, Fastkd2, Tle3, Qpct, Cd99, H2-DMa, Slamf9, Itgb2, Lzic, Sec16a, Cyth1, Mcf2l, Sccpdh, Als2cl, Ulk4, Rcc1l, Nom1, Klhl20, Gramd1c, Plekha1, Tprg1l,
Tmf1, Pglyrp2, Abcc2, Btbd19, Tgoln1, Wdr45, Slc31a1, Sptbn5, Napb, Lpin3, Glg1, Krt80, Agtpbp1, Bdkrb2, Wdr13, Brwd3, Ptpn14, Hagh, Usp3, Paqr6, Tmem63a, Tead4, Hdgfl2, Tmed9, Alkbh8,
Cobl, Rnf145, Ankrd52, Chmp5, Efcc1, Vwa8, Dab2, Ralgapb, Afap1l1, Smurf2, Saxo4, Krabd5, Cadm4, Rpl41, Hmgxb4, Tubb5, Plekha6, Psd, Wwc1, Ntn4, Plekha7, Dph5, Qsox1, Gask1a, Ca13,
Fmnl2, Zfp839, Dnaja1, Kifc3, Slc35b1, Ccdc40, Gpatch1, Ell2, Aqr, Iah1, Cog3, Pycr3, Mknk2, Brms1l, Fmo1, Urb1, Phf7, Dhx30, Nalf1, Acot13, Eprs1, Mansc1, Pofut4, Psma7, Gcat,
Dis3l2, Epb41l5, Mtss2, Apbb2, Ptpn23, Ube2q1, Ipo5, Tcf7l2, Dock9, Farsb, Gcfc2, Snx31, Sdccag8, Etnppl, Ifi27, Ccdc150, Ptp4a2, Anxa7, Lrig2, Fli1, Unc13b, Rbbp8, Erbb2, Aim2, Ulk1,
Nr1i3, Rnf39, Cwc25, Magi1, Atp10d, Ythdc2, Aass, Cfhr4, Myo1a, Limk2, Fhip1b, Usf1, Emp2, Rtraf, Dao, Ttc17, Tdo2, Ubxn1, Adgrl4, Tm7sf2, Ptgr1, Phtf2, Nmrk1, Nr4a2, Wdr73,
Ipo7, Sf3a3, Mcm6, Lgmn, Trip11, Rhobtb3, Otud7b, Snx4, Eef1akmt1, Tln1, Kank4, Il6ra, Srpra, Spi1, Trafd1, Xylb, Stard3, Mbp, Kif5b, Adprs, Chid1, Ext2, Gipr, Rabep1, Il17rc,
Traf2, Aqp3, Tox, Snapc2, Chek2, Lrrc28, Atf6, Hspbap1, Prmt5, Me3, Plcb3, Uba6, Acot8, Hibadh, Pard3b, Aph1a, Cop1, Itm2c, St3gal3, Rbl1, Tfb1m, Evc, Kif2a, Arr3, Dennd2c,
Atg4a, Myl12b, Rptor, Sfswap, Sapcd2, Akr1d1, Zbtb8os, Adrm1, Morf4l1, Cdh4, Frrs1, Chka, Oxsr1, Copg1, Setd5, Mrps5, Taok1, Ugt2b34, Ccdc158, Zfp27, Xpnpep3, Phf14, Dhx34, Cwf19l1, Edem3,
Pla2g7, Ptges2, Atp2c1, Vcp, Odf2, Naaa, Frmd4a, Tle1, Man1a2, Gnpat, Exoc7, Rab11fip2, Creb3l3, Ccdc141, Mapk13, Trim47, Wnk1, Rnf167, Sox6, Atf1, Smu1, Sycp3, Camta1, Lypd6b, Exoc1,
Spef1, Arhgap26, Dbp, Mgat4a, Prxl2b, Rgs2, Asb2, Ttc3, Cdc73, Clint1, Rsf1, Piezo2, Arhgap21, Alg13, Slc12a9, Sclt1, Rab12, Hdac11, Hmbox1, Ydjc, Arid4b, Wdr1, Agxt, Csnk1d, Znrf3,
Vars1, Sh3glb2, Zbtb43, Pecr, Cry1, Tmco4, Cyth4, Spats2l, Macf1, Rab11fip4, Cd38, Dffb, Hp1bp3, Pik3c2b, Ddx55, Rrp36, Slc43a2, St8sia5, Zfp316, Tmem185a, Plcd3, Dgkd, Tmem65, Eps15l1, Xab2,
Slc1a2, Hs2st1, Actn1, Zcchc4, Myo7a, Igfbp7, Cdhr2, Krabd3, Cnst, Adamts16, Canx, Myo6, Cbr4, Rmnd1, Amz1, Tcf7l1, Crocc, Dock4, Chadl, Rfwd3, Bmpr2, Gcn1, Pfkfb2, Mob2, Herpud2,
Ccdc69, Coro2b, Mmp15, Rela, Szrd1, Esco2, Erc1, Syt3, Brd8, Dele1, Rarres1, Capzb, Zdhhc2, Dhtkd1, Nufip2, Srpk1, Usp32, Cadm3, Abca6, Rc3h2, Sap30bp, Sft2d2, Eny2, Pus7l, Khdrbs1,
Polr3g, Vipas39, Mrpl58, Rbm8a, Fga, Eif3g, Atpsckmt, C8g, Sdhb, Timm17b, Itpkb, Pfdn6, Sec13, Myh15, Spata21, Cdkl5, Chtf18, Nsg2, Tmem150a, Zmym4, Gpld1, Oxnad1, Baiap2, Ufsp2, Sfxn4,
Trim58, Adgra2, Exoc5, EU599041, Git2, Ppip5k2, Mtx1, Ap3d1, Pusl1, Galk1, Gpbp1, Lcn8, Elp2, Oplah, Slc66a2, Arfip1, Strip2, B4galt2, Tdp1, Mrps22, Tyrobp, Nol11, Kcng3, Tmprss11f, Rasal2,
Aqp9, Nxpe2, Brpf3, Rhoc, Mak, Frzb, Ppp6r1, Wwc2, Zfp953, Micu2, Rbm19, Cryzl1, Tgif1, Tbc1d22b, Ncoa7, Shmt2, Ldha, Rpa2, Myh10, Zyg11a, Tmem150b, Fancm, Tdrd7, Sgk1, Wipi2,
Nrxn3, Timm21, Il7, Dlg5, Lclat1, Rgsl1, Ctcf, Llgl2, Bclaf1, Urb2, Pex5l, Ptpn6, Pcyt1b, Dhx8, Ccdc159, Atg10, Adh7, Nfatc4, Bud13, Nupr1, Cfap221, Pitpnm2, Fez2, Akap6, Sh3bp2,
Katnip, Cep170b, Ube2e1, Ankrd46, Sipa1l3, Fgl1, Rab3gap1, Cyp20a1, Ccdc82, Gale, Pbxip1, Nuak2, Rsph9, Csrp2, Zfp646, Togaram2, Tomm5, Snap29, Hdgf, Zbtb17, Zup1, Ptpru, Slmap, Capza1, Cip2a,
Miip, Klhl12, Sec31a, Slc9a4, Rusc1, Lrrc37, Egln1, Smap2, Pramel1

Shown not to apply (9):
- Aldh2 : no association, ISO PMID:10737710
- Gpx1 : no association, ISO PMID:25894370
- Gstm1 : no association, ISO PMID:20672314
- Gstt1 : no association, ISO PMID:20672314
- Igf2r : no association, ISO PMID:10347113
- Mbl2 : no association, ISO PMID:18221301
- Pik3ca : no association, ISO PMID:16331247
- Tert : no association, ISO PMID:19184104
- Xrcc1 : no association, ISO PMID:29935355

Further genes annotated to more specific terms (1):
- Prkaca (protein kinase, cAMP dependent, catalytic, alpha)

Disease: hepatocellular carcinoma
A liver carcinoma that has material basis in undifferentiated hepatocytes and located in the liver.
Identifier: DOID:684
Synonyms: adult liver cancer; adult liver cancers; HCC; hepatocellular cancer; hepatocellular cancers; hepatocellular carcinomas
Parent terms: is a adenocarcinoma; is a liver carcinoma
Child terms with annotated genes: childhood hepatocellular carcinoma (1); Ruijs-Aalfs syndrome (1); fibrolamellar carcinoma (4); hepatocellular clear cell carcinoma (5); aflatoxins-related hepatocellular carcinoma (2); Hepatoblastoma Caused By Somatic Mutation (2)
